Organism: Homo sapiens
Source: Harmonizome dataset Klijn et al., Nat. Biotechnol., 2015 Cell Line Gene Expression Profiles
Set type: cell line
Association: gene-cell line associations by differential expression of gene across cell lines
Measurement: gene expression by RNA-seq

High expression (1476):
LHX4, GPR62, NRL, GNB3, RASGRF2, PTER, MAK, C1QL3, KIAA1614, CDKL5, LPGAT1, PCBP4, PTPN13, MCC, LHX4-AS1, FBXO10, CSPG5, SLC17A7, BAZ1B, DHDDS, CAMSAP2, NUP133, KATNIP, URB2, AHCTF1,
TSPAN9, MUM1, ARR3, ATP1A3, TBCA, GTF2I, NXF1, TPR, NLK, ZNF609, TBR1, RCOR2, ZNF398, DUSP7, ARL6, KIAA0825, MIR9-3HG, ENTREP3, AANAT, CASP8AP2, GNAT2, TAF5L, ELP1, POGK, APOBEC2,
NAPB, CCSAP, ANKRD46, PARP1, ZNF574, FLVCR1, TADA1, SAMD11, NEK2, AKT3, RBAK, ADCK1, GDF1, RPGRIP1, MCM4, PAXIP1, XPO7, SACS, CORIN, ACLY, GNRHR, ZNF473, NDUFAF5, MGST3, MSI1,
CARMIL3, ASPM, HNRNPC, ZNF30, ZNF77, THBS4, PIK3R3, BTBD8, GRIP1, BTRC, PAXBP1, RHBDL3, ZNF385A, WASF1, ZBTB18, RHOT1, INTS7, CERS1, TIMM17A, DHX57, SPTBN4, TP53BP2, SMC3, MIER3, TRA2A,
HSDL1, CHRNB2, HNRNPH1, ZNF112, ARHGAP32, LRFN1, DHX9, ASNSD1, SLF1, ZNF555, IPO9, DIRAS1, R3HCC1, NUCKS1, RYBP, RAP1GAP2, ZBTB5, NISCH, SRSF6, SENP7, TMEM260, SLC29A4, ROBO1, LOC643072, DIDO1,
AGL, SIRT1, DTL, ZBTB34, MATK, ZNF678, UBE2T, RCOR3, BLMH, SRRT, QRICH1, SYP, ATP6V0E2-AS1, MLLT1, PRPF39, ARID4B, ADNP2, TRAF5, ELAVL1, FSD1L, FEM1A, DHX15, REC8, SUGP1, LOC284600,
LUC7L2, GDAP1, ACVR2A, CACNB2, CACNA1G, CDCA2, CLASP2, APLP1, CENPF, USPL1, TLCD3B, NAA25, NHSL1, MEIS2, FAM20B, OSBPL6, MEX3A, NEIL2, GINS3, ZNF324B, EMILIN3, ZNF596, EML5, POGZ, SMAD9,
CELF3, SYNJ1, FLACC1, TEX14, ZNF281, RSBN1L, DESI2, TMEM145, RUNDC3B, PSPC1, CEP78, SAAL1, PRDX2, AGAP1, RABEP1, B3GALNT2, SMG7, AMPD3, TARDBP, RNF220, SMC1A, KIRREL2, NCOA6, UCK2, PARD6G-AS1,
TTC8, TMCC2, CCDC13, CASZ1, PIP5K1A, KDM3B, RIF1, VEZF1, DMAP1, ZNF8, UBQLN4, AKAP13, DNAJB1, EYS, CCNF, HPCA, H2AC20, ZHX1, STMN1, FZD3, ROM1, PPFIA4, ZNF441, CACYBP, GK5,
ILF3, ASH1L, ZNF620, CCNE2, GNAZ, ENO2, GAL3ST3, ADNP, CKAP2, LOC399491, THBS3, TMEM183A, SLC8A2, CNOT7, LCORL, ZNF562, RPRD2, ZNF426, SEPTIN4, PPM1A, LOC100506596, ETNK2, MATR3, PAPOLG, HLTF,
FAIM, ZNF776, CHN2, SV2A, DHX30, ADGRV1, TTC7B, PPM1E, ZNF615, PPP4R2, SRSF7, ZNF672, PRCC, CLK2, ISOC1, CRYBG3, UBE2S, SAFB2, CHERP, FBXO28, ZNF221, VASH2, KLHL11, CROCC, RBAK-RBAKDN,
BBS7, RAB41, USP42, CCNJ, SMARCA5, PRMT3, MACO1, GPI, SAFB, CRY1, OSBP2, ZNF833P, TSPYL4, ZNF510, RBM39, PDE4C, SNORD27, MATCAP2, ZYG11B, CHTOP, TXLNG, HNRNPA1P10, HSF2, NACAD, NOP56,
CDKN1C, SRGAP3, ZNF844, BRSK2, NUP188, SRSF1, CHD5, UBAP2L, SPRTN, RAD54B, KIF1B, ENAH, SNORD18A, CSNK2A1, CDC42BPA, FIZ1, PFKM, EBF4, TMEM97, SYT11, CTDSPL2, ZFP30, SERGEF, SERPINF1, SNORD29,
ZNF324, ZNF653, TUBB4B, YTHDC2, PRRT2, ZNF211, EZH2, TANC1, PRKACA, SNORD79, PTOV1, USP2, TLK1, SMARCA4, APC2, SLC12A5, SOX12, ZNF713, PAFAH1B1, C19orf44, RAB3A, LATS1, FAM222A, DICER1, HNRNPU,
RRP1B, ERI3, DYRK3, EIF4ENIF1, FBL, TRIM9, SYT2, DNAL1, ZNF317, TP53INP2, NCOA5, PLCH2, KLHL15, GRK4, ZNF507, UBA2, TRRAP, UNC13A, POLR3A, GTF2IRD1, SPTBN5, CAMTA1, CASP2, RAB3GAP2, BBS5,
JAM3, FBXO31, SOX7, USP21, PIAS4, SNORD26, KIF14, RNF2, TAF1C, YTHDF3, GNRHR2, GNL3, ARHGEF25, ZNF746, CSRNP2, OLFM2, KLHL29, PIAS1, DNAAF1, ILF2, REEP1, BAG4, ADAM32, CDK13, GNB5,
SGTA, PPFIA3, SRRM3, DZANK1, KRI1, KCNIP4, ZSCAN22, ZNF121, TRMT6, HELLS, ZNF649, CACNA1I, PPP5C, YOD1, FAM219B, SCAPER, LRRC24, FIGNL1, RBM8A, OSBPL8, TBC1D24, BDP1, MSI2, GPR137C, TMEM169,
EXOC3L1, POLR3F, TRAK2, NUMBL, WDR35, ATG4D, WDFY3, ATAD2, MIR3658, RAB28, ZNF146, CERS4, MAST1, MYEF2, FAM234B, SDE2, RIOX2, NLGN2, ZNF225, SRPK2, RTBDN, FLJ44635, MIOS, MYO1H, MIR3940,
MED13, EID2, MVB12B, UNC119, NUF2, ANP32E, ZNF607, MBTPS1, NUP205, RAD51C, ZNF254, MTNAP1, KCTD3, RCBTB2, FNDC5, KHSRP, RAD54L2, SMARCAD1, NDRG4, TRA2B, LBR, POMK, ZNF567, BRSK1, KAT6A,
SNORD28, DNMT1, CEP350, PDS5A, CLASP1, STX6, BSG, CPLX1, MRPS14, NVL, MTFR1, TSNAXIP1, PGBD2, U2AF2, USP49, ZNF627, CENPV, LOC100129148, PRPF8, POU2F1, ZDHHC17, GSE1, SMG5, UBE2V2, DDHD2,
ZNF670, PAXIP1-AS2, RBBP5, ZC3H11A, SMARCC1, TTC28, CHD7, ATP6V1G2-DDX39B, ZNF543, PPP1R10, KLHL23, TGFBR1, ODR4, SNX27, HACE1, ZFTA, LOC100507373, FOXO6, DMTF1, NHLH1, KBTBD8, KIF21A, CCNE1, ZNF124, SEPTIN3,
KMT5C, SRSF2, SNORD47, CBX3, ALMS1, LRRC49, ATL1, PPAT, WDR82, SNORA9, HCN3, PDE6B, YTHDC1, STXBP5L, PHOSPHO2-KLHL23, DNA2, DHRS7, HNRNPDL, DDX39B, SREK1, LIN9, PWWP2A, TNPO3, EPRS1, NFYA,
RTN2, TP73, SEC24B, MAPK8IP2, LAPTM4B, PIP5K1C, PNPLA3, KHDRBS1, TMEM121B, H2AZ2, FAM161A, PEX2, CLSTN3, PANK1, PRMT1, TMEM170B, PAICS, DMXL2, TTC3, BSN, CLASRP, ZNF554, ZFAND5, HNRNPR, CAPN7,
TMTC2, HES6, KIF5A, TTLL7, UBE2F-SCLY, PRKAB2, TNPO2, KDM4B, YTHDF2, DOCK3, ZNF708, PDK1, SNHG9, CCNT2-AS1, ZNF92, ZNF738, ZNF235, STMN3, SNORD32A, LSM4, JMJD6, ADGRL1, PBRM1, HIP1, ACTA1,
IP6K2, KLHDC8B, ABCB10, LOC148709, EXO1, NSG1, DNM1, GPR162, ZMYM4, HNRNPA2B1, GNAO1, DUSP12, MEX3B, GZF1, BAZ2B, LINC00641, ZNF230, BACE1, NRXN2, YLPM1, ZNF93, CCDC142, MIR4749, EIF1AX, ZNF493,
DDX17, CDK8, NSL1, CAND1, LMOD1, SYN1, MED17, ZNF439, PTPRN, ZNF286A, KDM5B, C20orf96, AUTS2, MAZ, PRG4, ABL2, ZNF227, MTMR9, PIDD1, LEPROTL1, RBM27, ZNF420, PRKAR2A, ACTR3B, DDX39A,
APC, RABGAP1L, ZC3H14, FAM162A, PLK4, SNORA29, DLGAP3, KIAA1586, ZNF516, SNORD86, GPC2, CELSR3, SSBP3, SNORD2, DHX29, PRKDC, TMEM266, SMIM13, SCAMP5, DCP2, ANKRD17, CLMN, CUL1, KIAA0232, WDPCP,
ZNF180, TNRC6A, ZCCHC14, CDC25A, LRFN3, DBF4, GPATCH8, DACT3, MIR3917, NSD3, LRRC14, TMEM151A, GAMT, XPO6, IP6K1, GNG4, CS, GON4L, APTR, RNF40, FANCA, LAG3, CHN1, PAPSS1, RBBP6,
TBCE, NSF, KCNN1, THRAP3, CHAF1A, USP37, SNORD81, CAMK2B, SCML2, TMEM151B, SNORD30, DCAF1, TUBB2B, ZNF45, ZNF445, MYPOP, DHX34, KDM3A, PTMS, MAP1LC3A, ICA1L, RBM20, MORC2, TMX3, UBE2F,
CHD1, TMOD2, PRRC2C, PTPRS, NOCT, ZNF786, TRIM24, BCOR, PLEKHO1, RNR2, PACC1, SNORD19B, CDH24, HLCS, CBFA2T2, TTC5, SNORD14D, CHD4, SNORA72, CTCF, ZNF695, DQX1, ZNF143, ZNF638, PTBP2,
HERC2P9, ACIN1, NR2C2, SLC30A9, RALGAPA1, SMG7-AS1, RANBP3, BACE1-AS, MAP2, HIC2, LRRC37BP1, NUP58, ZNF48, ZBTB45, ZNF251, STRADB, TCF20, DNAAF5, GNRH2, FH, PI4KB, ATAD2B, TAF2, PSIP1, AP3M1,
SNRNP70, MYH10, UBP1, CEP170, HIVEP2, FAM184A, PRP4K, ARHGEF11, SNORD76, HAUS3, PUM2, MGA, SEPTIN7P2, TNRC6C, PUS7, ULK3, WAC, ZNF100, RPS6KL1, PMF1, ZNF625-ZNF20, ZNF276, SRSF3, NUSAP1, ZNF260,
ZNF532, FNIP2, IGSF9, CCDC82, GPSM1, USF1, TAF5, AP3M2, NCAPG, ADGRA3, WDR19, PIANP, EEF1A2, TECTA, AGPAT5, LOC100506071, KLHL42, MBD3, DDHD1, OSCP1, RBM12, HNRNPK, BRD1, ARID2, SNORD44,
LOC100127974, ZNF197, RABIF, ENC1, GTPBP3, KIFAP3, CITED1, NFATC3, KNL1, HSPD1, PIN1, TRIM62, GARNL3, EDEM3, SDHAP3, CAMSAP1, TIA1, MARCHF7, ZNF286B, CLUL1, CIC, TXNDC16, HSP90AA1, ERI1, WIZ,
MSH2, TBCK, SNORD65, COCH, BRD3OS, PHIP, MAPK12, ZNF155, SNORD34, UBR3, WDR6, LRRC37B, ADAR, RGS11, PBX3, ENDOG, SENP6, CEP295, SP4, CIPC, ZNF767P, UBR5, GIPR, ZNF138, MED9,
DDX3X, MLLT10, MSH6, CCT6A, FBXL15, CDC7, DPF1, DENND4B, RO60, ARHGAP35, ZNF527, SNORA4, PPP2R5E, STRN4, AJM1, RIMKLA, PAQR3, SENP3, ATP6V1B2, LOC100294145, KMT2B, CFAP119, TLE5, ZNF91, PGBD1,
PHTF2, SRRM5, ZRANB1, SEMA3F, RBM25, REEP2, DLL3, PPP1CC, ZNF433, RRP15, LOC100379224, MMP24, ZNF250, PRSS12, ATP6V1G2, EPC1, ZNF675, MAPK8IP1, HNRNPL, DEDD2, NAA16, DPY19L2P2, PRDM1, SNORD87, ARHGEF4,
U2SURP, PLXDC1, SRP14, CNIH2, ZBTB21, KBTBD6, ASTN2, CALM2, SNORD80, RFX7, ZNF875, EFNB3, GPRIN1, TRIR, EFNA2, GTF3C1, SNORD67, CTXN1, HDGF, ARPP19, PITPNA, UNC79, CCDC14, ZHX1-C8orf76, NUP42,
SNORD77, ZFP1, ODAD4, PSD, TOR3A, ZNF584, EFCAB7, BRPF1, PAXBP1-AS1, SDHC, SPTBN2, MCM10, RUFY3, SLC23A2, ZNF614, NDRG3, KPNA5, MCIDAS, PDE6D, CRACD, RBFOX3, ZNF561, LOC728024, FAXC, DSTYK,
MKI67, CDC73, CEP85L, RAB4A, ZNF337, N4BP2, KCNH4, PNN, ARRB2, NEO1, RUNDC3A, SNORD14C, IL17D, SAT2, TSSK2, ZFX, RAVER2, MIR1248, TMEM70, ZNF442, RSRC2, TP53BP1, CSNK1G1, PSTPIP1, PPP2R2A,
ZNRF2P2, LINC00630, XPO5, ZNF428, MTMR12, EIF4G3, ZC3H7A, ZNF669, GNPAT, ATP5F1B, EXTL3, ZNF451, FBXO11, SRSF11, RECQL4, TBC1D31, CCAR2, ABCA3, FBXO5, GNRH1, PPP1R12B, RPRD1A, AKAP8L, LOC389906, ZNF709,
HDGFL3, POLE, TNPO1, SNORA81, MIR555, GORAB, CENPE, TRIM36, FXR2, NRSN2, ZNF34, POLR3E, INTU, INSRR, ZNF573, WDCP, MTOR, DNAJA1, MCMBP, TTI2, CNOT9, YWHAG, HSPA4L, GINS1, C1orf35,
INTS6, XPR1, POM121C, LRRC40, BTBD3, SNORD19, RAPGEF5, GREB1L, ZNF644, SEMA3C, NEURL4, MAP1B, HCFC2, ADAM22, PLEKHA8, GKAP1, E2F3, MTHFD2L, RBM10, TBX21, KDM6A, CPT1C, MANEAL, DCAF15, VANGL2,
SRRM2, PASK, LOC646762, POGLUT2, SSX2IP, BRD2, RC3H1, CCDC117, PPIP5K1, EML4, TOR1AIP2, NAA15, UBE2M, PTCH2, PLCD4, SLC25A44, TOP3A, SEC23B, SRSF10, ARHGAP33, MCTS2, PKLR, TTC13, SLC35B4, CLPB,
CENPT, ARHGAP42, SNORD35A, MTCL2, ETV3L, WDR75, RNF157, UHRF1, VDAC3, MINDY4, IPO5P1, SNORD36B, CD160, SLC7A5P1, CERS6, ZNF566, SARM1, HNRNPM, ZFHX2, ATPAF1, ZBTB39, SNORD110, DARS2, LRTM3, PCGF6,
ACP4, CELF1, DTX3, SNRNP48, LONRF1, SH3BP5L, RBMX, ZNF853, EIF4EBP2, FLAD1, RND2, C2orf92, TMEM237, NDUFAF4, PNCK, PHF14, SUGP2, PIN4, AFF1, KEAP1, RPRD1B, CCNT2, RBM26, DEDD, GATAD2B,
NAALAD2, PTAR1, PPAN, TBCB, PMF1-BGLAP, SPIDR, ZNF579, EPB41, AKAP9, AKAP5, ENO3, TBC1D12, TSPYL2, EPS15L1, WDR76, NRF1, G2E3, CRHR1, JMY, RCN2, STOX1, DNAH14, MPP2, KIF3A, INTS8,
ZNF248, GAD1, MEAF6, SNHG1, ZNF3, TLK2, ATP6V0E2, TOMM20, MAK16, DYRK1A, THOC1, PCNA, ZBED6, SLC24A5, MDH1B, CYTH1, WDR33, FNBP4, ACAP3, DPYSL2, LDB3, CLSTN1, DYNLL1, NT5DC2, ZBED5,
HMBOX1, RTN3, BNIP3L, ANGEL2, BRAF, SCAF8, HNRNPLL, ERCC3, GSK3B, KLC2, TENT4B, FKBP3, CLK1, MEGF8, ARHGEF3, CFAP210, PNISR, MTERF2, ZNF462, IQSEC1, MAP2K7, ZNF335, INMT-MINDY4, NELFCD, WDR47,
SETDB1, ATXN7L2, ZNF202, ZNF862, PDE2A, GABPB1, ADM5, SNORD57, RLIG1, DOT1L, ZNF343, VHL, USP30, UNC5B, SCAF4, RAPGEF4, PRELID3A, ADAM11, KLHL12, PRKAR2B, HNRNPH3, SFXN1, LRRC57, CABLES2, NPR2,
ZCCHC2, AGTPBP1, SFPQ, EPC2, ZNF10, ZNF496, ARNT, SRP9, ADCY9, ZMYND10, CLSPN, ATF7IP, JPH3, NUP98, PKIB, HSPA8, STAT4, LANCL1, MON1A, ZC2HC1A, KLHL8, ZNF284, KNTC1, RUSC1, SACM1L,
PTPRG, CREB1, SLC19A2, RAB26, YY1AP1, CFAP126, DNAJC5, ZNF222, PAFAH1B3, DIPK1B, NCS1, ARID1A, SNAP47, IRGQ, DISP2, ARIH2, CDK5R1, SNORD23, PDE6G, PRUNE1, PPAN-P2RY11, SUPT16H, SNORA50A, CPE, ZNF777,
TCAF1, SLC39A3, CIMIP2A, RNF157-AS1, KIDINS220, IGDCC4, MEN1, SLC71A1, ZBTB10, SDHAF1, RASA4B, WEE1, LOC493754, ECSIT, TRIM28, CPSF1, OTUD3, PPP2R5B, SKA2, SLC46A1, KBTBD7, CHD8, ESF1, HNRNPUL1, UBN2,
GDI1, ZNF557, ELP5, LOC100506730, PPM1D, ALDH9A1, MFAP3L, SETD1B, POLR3D, MEST, TRIM35, TBC1D9, SNORD20, REV3L, DNAJC6, CAPS2, ENTPD1, LRP3, ACTR5, PPP2R1A, ZNF292, UBQLN1, VPS45, STRN3, FAM171B,
SPAG8, THAP9, NCBP3, SOCS7, RBM14-RBM4, ZNF236, CDHR2, GBA2, SCAMP1, TIGD3, AKAP6, NUP153, CCDC134, HECTD2, DLAT, ZSWIM3, ARL9, SNRNP25, GPATCH2, MIR548AA1, C19orf73, GADD45GIP1, ZMYM2, CAND2, SRPK1,
ULK2, STIM2, ZNF224, MIB1, BCL9, SPHAR, TLCD5, GRIK5, SUZ12, ZFYVE16, KANK3, TIMM44, RASA4, ZEB1, KCTD6, UBR7, CLGN, B4GALNT4, SNORD24, SYNGR1, AURKAP1, TUBA1A, B4GALT3, PCYOX1L, UTP25,
ZNF692, ZBED3-AS1, SF1, DCP1A, PITX1, ZNF529, XPO1, CARD9, DNMT3A, ENKD1, IFT81, COP1, LOC389765, TTBK2, ZNF440, MIR548D1, RLF, NR2F6, CEND1, API5, KDM5C, PIAS2, TUBB1, ZNF239, GPR180,
PUM1, IPO5, GRIP2, ATG2B, MSL1, ZNF689, UBE2K, TYW1, REEP6, ANK2, ACYP1, SNORA20, APBA1, RBM15B, ATAT1, POM121, ZNF639, NCAPD3, EBLN2, KMT2C, KIAA1958, LPCAT1, KHDC4, LOC100506634, GNA11,
MPHOSPH8, SHF, SLC20A1, ZNF282, RBBP4, CDK20, ZSCAN29, GATAD2A, MAGI1, NXPH4, RBM15, CHAF1B, MOSMO, CDS2, NR2C1, DCUN1D3, MIER2, IPO13, DPY19L2P3, UBXN2B, LOC344967, JPH4, BOLA3-DT, ZNF823, ZNF576,
ZNF571

Low expression (152):
CCS, USP46-DT, DANCR, ARPC3, APOL2, CTDSP1, STX4, TRIM21, USP46, AP1S1, LOC153684, MAGT1, CD164, TAP2, H2BC15, H2BC12, ANXA11, TMEM87B, PRKCE, PPP1R3D, RUNX1, RSRC1, POTEJ, HLA-G, ST7-OT3,
ST7-AS1, MGAT1, DAP, STX7, TAPBP, CASP7, H2BC5, SP110, RHOG, SCAMP2, PFKFB3, ST7-AS2, ST7, KLF3-AS1, ARHGAP1, MLH1, WASF2, NADSYN1, SIAH2, TCF7L2, LYPLAL1, TRIM56, ATP6V0E1, LOC100505666, UBE2Z,
EPM2AIP1, SMAD3, ELK3, CD55, ITPRIP, PDCD6, LDLRAP1, HLA-F, B4GALT1, SRPRA, TMCO1, TNFRSF1A, GINM1, TRIM5, SLC35A2, POTEI, CTDSP2, SP140L, SP100, SPRED1, NDUFV2, CANT1, RPS10P7, KAZN, IGF1R,
SP140, MRPL21, LOC648987, EFNA4, SNRPB2, MYL12A, MAGED1, S100A11, IFIH1, ENO4, TMBIM6, EFHD2, APOL3, LOC100506639, ELOVL1, IKBKG, GMPPA, POTEF, HLA-C, ZP3, APOBEC3A, TRIM6-TRIM34, SLC33A1, RPL13AP20, MAPKAPK2,
CYBC1, POLD4, SERP1, ITPRIPL2, EIF5B, GABARAPL1, CSRP1, FANK1, SLC50A1, SHOX2, PSMB8-AS1, NEAT1, VAMP3, ZFP36L1, IQGAP1, MAFF, IFIT2, TMBIM4, ALPK1, TCP11L2, SLC30A7, TP53, HADHB, IL15RA, CLIC1,
MAN2B2, AP3B1, FAM24B-CUZD1, IRAK2, H3C4, OAS3, LOC100507412, S100A10, HLA-J, LOC646626, COQ10B, LITATS1, DDOST, ARL16, SLCO3A1, GTF2H2, MLF1, ERAP1, ARPC2, PHF11, GTF2H2C_2, RNPEPL1, BCL2L12, ZFP36, LDAF1,
YBX3, PIGV

Gene list: COLO-704
